Gene set: nuclease activity (GO:0004518)
Species: Caenorhabditis elegans
Database: WormEnrichr library GO Molecular Function AutoRIF
Set type: genes linked to the term through PubMed papers that mention both

Genes (11):
baf-1, cps-6, crn-4, crn-5, daf-16, drh-3, emr-1, lem-2, lem-3, nuc-1, wah-1
